Organism: Rattus norvegicus
Source: Alliance of Genome Resources disease annotations
Evidence codes: IEA electronic annotation

Associated genes (1):
- Aars1 (alanyl-tRNA synthetase 1): implicated via orthology, IEA based on AARS1 (Hsa)

Disease: Charcot-Marie-Tooth disease axonal type 2N
A Charcot-Marie-Tooth disease type 2 that has material basis in heterozygous mutation in the AARS gene on chromosome 16q21.
Identifier: DOID:0110177
Synonyms: autosomal dominant Charcot-Marie-Tooth disease type 2N; axonal Charcot-Marie-Tooth disease, autosomal dominant, type 2N; axonal Charcot-Marie-Tooth neuropathy, type 2N; CMT2N
Parent terms: is a Charcot-Marie-Tooth disease type 2; is a autosomal dominant disease
